Organism: Schizosaccharomyces pombe
Source: PomBase single-locus phenotype annotations

Genes whose perturbation gives this phenotype (3):
- atf1 (Atf-CREB family transcription factor Atf1): atf1delta (deletion, transcript expression level) PMID:10428498; atf1delta (deletion, transcript expression level) PMID:16603158; atf1delta (deletion, transcript expression level) PMID:8824588
- sty1 (mitogen-activated protein kinase Sty1): sty1delta (deletion, transcript expression level) PMID:10428498; sty1delta (deletion, transcript expression level) PMID:16603158; sty1delta (deletion, transcript expression level) PMID:12080074
- wis1 (mitogen-activated protein kinase kinase Wis1): wis1delta (deletion, transcript expression level) PMID:10428498

Phenotype: decreased RNA level during cellular response to non-ionic osmotic stress
A cell phenotype observed in the vegetative growth phase of the life cycle in which the amount of RNA measured in a cell during a cellular response to non-ionic osmotic stress is lower than normal. Total RNA or a specific RNA may be affected.
Identifier: FYPO:0002305
Synonyms: decreased RNA level during cellular response to non-ionic osmotic stress during vegetative growth; decreased transcript level during cellular response to non-ionic osmotic stress; reduced RNA level during cellular response to non-ionic osmotic stress
Parent terms: is a decreased RNA level during vegetative growth
